Alzheimer Disease
Homo sapiens, miEAA, MNDR precursor

microRNAs (12):
hsa-mir-124-3, hsa-mir-203a, hsa-mir-486-1, hsa-mir-451a, hsa-mir-663a, hsa-mir-371a, hsa-mir-509-1, hsa-mir-124-2, hsa-mir-664a, hsa-mir-1184-1, hsa-mir-1972-1, hsa-mir-151a
